CAPZA1 (Homo sapiens): relations recorded in MSigDB transcription factor motif sets

CAPZA1 has its expression controlled by ELF2; ELK1; ETS1; ETS2; ETV4; ETV7; GABPA; GABPB2; GATA2; IL10; MYB; STAT3; TFDP1; TGIF1; ZEB1.